GO Biological Process Annotations 2015
Organism: Homo sapiens
Source: Harmonizome

## inactivation of mapkk activity
Any process that terminates the activity of the active enzyme MAP kinase kinase (MAPKK). (Gene Ontology, GO_0051389)
Genes: IGF1R

## regulation of stem cell division
Any process that modulates the frequency, rate or extent of stem cell division. (Gene Ontology, GO_2000035)
Genes: NAP1L2, SFRP2, SOX17, THOC5

## negative regulation of neutrophil activation
Any process that stops, prevents or reduces the frequency, rate or extent of neutrophil activation. (Gene Ontology, GO_1902564)
Genes: ABR, BCR, CD300A

## mesodermal cell migration
The orderly movement of mesodermal cells from one site to another. (Gene Ontology, GO_0008078)
Genes: EPB41L5, FGF8, MESP1, MESP2, NCKAP1, TBXT

## biotin transport
The directed movement of biotin into, out of or within a cell, or between cells, by means of some agent such as a transporter or pore. Biotin is cis-tetrahydro-2-oxothieno(3,4-d)imidazoline-4-valeric acid; the (+) enantiomer is very widely distributed in cells and serves as a carrier in a number of enzymatic beta-carboxylation reactions. (Gene Ontology, GO_0015878)
Genes: SLC5A6

## purine deoxyribonucleoside diphosphate biosynthetic process
The chemical reactions and pathways resulting in the formation of purine deoxyribonucleoside diphosphate, a compound consisting of a purine base linked to a deoxyribose sugar esterified with diphosphate on the sugar. (Gene Ontology, GO_0009183)
Genes: AK5, GUK1

## activation of phospholipase a2 activity
Any process that initiates the activity of the inactive enzyme phospholipase A2. (Gene Ontology, GO_0032431)
Genes: ANG, EGFR, NMUR2, PLA2G1B

## slit diaphragm assembly
The aggregation, arrangement and bonding together of a set of components to form a slit diaphragm, specialized cell-cell junction found between the interdigitating foot processes of the glomerular epithelium (the podocytes) in the vertebrate kidney, which is adapted for facilitating glomerular filtration. (Gene Ontology, GO_0036060)
Genes: PTPRO

## axon choice point recognition
The recognition of molecules at a choice point by an axon growth cone; at a choice point the growth cone determines the direction of its future growth. (Gene Ontology, GO_0016198)
Genes: APP, EFNB3, GAP43, ROBO1, ROBO2, ROBO3

## negative regulation of detection of glucose
Any process that stops, prevents or reduces the frequency, rate or extent of detection of glucose. (Gene Ontology, GO_2000971)
Genes: FOXA2

## regulation of nk t cell proliferation
Any process that modulates the frequency, rate or extent of natural killer T cell proliferation. (Gene Ontology, GO_0051140)
Genes: IL12B, IL18, IL23A

## cell proliferation in external granule layer
The multiplication or reproduction of neuroblasts resulting in the expansion of a cell population in the external granule layer of the hindbrain. The external granule layer is the layer that originates from the rostral half of the rhombic lip in the first rhombomere. (Gene Ontology, GO_0021924)
Genes: GBX2, PSMG1, RORA, SHH

## nitrogen fixation
The process in which nitrogen is taken from its relatively inert molecular form (N2) in the atmosphere and converted into nitrogen compounds useful for other chemical processes, such as ammonia, nitrate and nitrogen dioxide. (Gene Ontology, GO_0009399)
Genes: ISCU

## leukotriene b4 catabolic process
The chemical reactions and pathways resulting in the breakdown of leukotriene B4, a leukotriene composed of (6Z,8E,10E,14Z)-eicosatetraenoic acid having (5S)- and (12R)-hydroxy substituents. (Gene Ontology, GO_0036101)
Genes: CYP4A11, CYP4F12, CYP4F2, CYP4F3

## tetrahydrofolylpolyglutamate biosynthetic process
The chemical reactions and pathways resulting in the formation of tetrahydrofolylpolyglutamate, a folate derivative comprising tetrahydrofolate attached to a chain of glutamate residues. (Gene Ontology, GO_0046901)
Genes: FPGS

## cold acclimation
Any process that increases freezing tolerance of an organism in response to low, nonfreezing temperatures. (Gene Ontology, GO_0009631)
Genes: PRKAA1

## macrophage proliferation
The expansion of a macrophage population by cell division. (Gene Ontology, GO_0061517)
Genes: CLU

## negative regulation of monocyte differentiation
Any process that stops, prevents, or reduces the frequency, rate or extent of monocyte differentiation. (Gene Ontology, GO_0045656)
Genes: APCS, GPR68, HOXA7, MYC, ZBTB46

## positive regulation of phospholipase a2 activity
Any process that activates or increases the activity of the enzyme phospholipase A2. (Gene Ontology, GO_0032430)
Genes: AGTR1, ANG, EGFR, NMUR2, PLA2G1B

## cell septum assembly
The assembly and arrangement of a cellular component that is composed of peptidoglycan and often chitin in addition to other materials and usually forms perpendicular to the long axis of a cell or hypha. It grows centripetally from the cell wall to the center of the cell and often functions in the compartmentalization of a cell into two daughter cells. (Gene Ontology, GO_0090529)
Genes: BIN3, GTPBP8

## ketone body biosynthetic process
The chemical reactions and pathways resulting in the formation of ketone bodies, any one of the three substances: acetoacetate, D-3-hydroxybutyrate (beta-hydroxybutyrate) or acetone. Biosynthesis involves the formation of hydroxymethylglutaryl-CoA, which is cleaved to acetate and acetyl-CoA. (Gene Ontology, GO_0046951)
Genes: ACAT1, BDH1, HMGCL, HMGCLL1, HMGCS2, SLC27A5

## spermidine acetylation
The modification of spermidine by addition of acetyl groups. (Gene Ontology, GO_0032918)
Genes: SAT1, SAT2

## n-terminal peptidyl-serine methylation
The methylation of the N-terminal serine of proteins. (Gene Ontology, GO_0035570)
Genes: NTMT1

## tube lumen cavitation
The formation of a lumen by hollowing out a solid rod or cord. (Gene Ontology, GO_0060605)
Genes: CDH1, EDA, EDAR, SHH, TGM2

## positive regulation of necroptotic process
Any process that increases the rate, frequency or extent of a necroptotic process, a necrotic cell death process that results from the activation of endogenous cellular processes, such as signaling involving death domain receptors or Toll-like receptors. (Gene Ontology, GO_0060545)
Genes: RIPK1, RIPK3

## chloramphenicol transport
The directed movement of chloramphenicol, a broad-spectrum antibiotic that inhibits bacterial protein synthesis, into, out of or within a cell, or between cells, by means of some agent such as a transporter or pore. (Gene Ontology, GO_0042892)
Genes: TLR2

## anterior compartment pattern formation
The process giving rise to specification of cell identity in the anterior compartments of the segmented embryo. (Gene Ontology, GO_0007387)
Genes: PBX3

## central tolerance induction
Tolerance induction in the central lymphoid organs: the thymus and bone marrow. (Gene Ontology, GO_0002508)
Genes: FOXJ1

## b cell costimulation
The process of providing, via surface-bound receptor-ligand pairs, a second, antigen-independent, signal in addition to that provided by the B cell receptor to augment B cell activation. (Gene Ontology, GO_0031296)
Genes: IL4, TNFRSF13C, TNFSF13B

## iodide transport
The directed movement of iodide into, out of or within a cell, or between cells, by means of some agent such as a transporter or pore. (Gene Ontology, GO_0015705)
Genes: CFTR, SLC26A4, SLC5A5, TG

